Organism: Homo sapiens
Source: Human Protein Atlas

Genes (15):
ATP5F1A ATP5F1C ATP5MGL DNAJC30 ATP5MF ATP5F1D ATP5PO ATP5F1B ATP5ME ATP5MG UQCC3 DMAC2L ATP5F1E MT-ATP6 MT-ATP8

Gene class: ATP synthesis
